# transcription initiation-coupled chromatin remodeling

Organism: Homo sapiens
Source: Gene Ontology annotations
Aspect: biological process
Evidence codes: IBA biological aspect of ancestor; IDA direct assay; IEA electronic annotation; IMP mutant phenotype; IPI physical interaction; ISS sequence or structural similarity; NAS non-traceable author statement; TAS traceable author statement

An epigenetic mechanism of regulation of gene expression that involves chromatin remodeling to capacitate gene expression by either modifying the chromatin fiber, the nucleosomal histones, or the DNA.

Genes annotated directly (44):
- ARID1A (AT-rich interaction domain 1A): involved in, TAS PMID:12200431
- ARID1B (AT-rich interaction domain 1B): involved in, NAS PMID:11734557
- ARID5B (AT-rich interaction domain 5B): involved in, IDA PMID:21532585
- ASH2L (ASH2 like, histone lysine methyltransferase complex subunit): involved in, IDA PMID:19556245
- ATAD2 (ATPase family AAA domain containing 2): involved in, IBA
- ATAD2B (ATPase family AAA domain containing 2B): involved in, IBA
- ATF2 (activating transcription factor 2): involved in, IDA PMID:10821277
- BRD7 (bromodomain containing 7): involved in, IMP PMID:20228809
- CTCFL (CCCTC-binding factor like): involved in, IMP PMID:18765639
- DPY30 (dpy-30 histone methyltransferase complex regulatory subunit): involved in, IDA PMID:19556245
- EP300 (EP300 lysine acetyltransferase): involved in, IDA PMID:25818647; IDA PMID:27256286
- EP400P1 (EP400 pseudogene 1): involved in, IDA PMID:36328277
- FAM47E (family with sequence similarity 47 member E): involved in, IMP PMID:33376131; IBA
- GLYR1 (glyoxylate reductase 1 homolog): involved in, IDA PMID:30970244
- HEMK2 (HemK methyltransferase 2, ETF1 glutamine and histone H4 lysine): involved in, IDA PMID:31061526
- KAT2B (lysine acetyltransferase 2B): involved in, TAS
- KAT7 (lysine acetyltransferase 7): involved in, IMP PMID:21856198; IEA
- KAT8 (lysine acetyltransferase 8): involved in, IMP PMID:15960975
- KDM1B (lysine demethylase 1B): involved in, IDA PMID:30970244
- KDM5A (lysine demethylase 5A): involved in, IMP PMID:18270511
- KMT2A (lysine methyltransferase 2A): involved in, IMP PMID:15960975; IDA PMID:19556245
- MACROH2A1 (macroH2A.1 histone): involved in, IMP (causally upstream of regulation of lipid metabolic process) PMID:25526730
- MEN1 (menin 1): involved in, IMP PMID:14992727; IBA; IEA
- MYOCD (myocardin): involved in, ISS; IEA
- NOC2L (NOC2 like nucleolar associated transcriptional repressor): involved in, IDA PMID:16322561
- PADI2 (peptidyl arginine deiminase 2): involved in, IMP PMID:22853951
- PHF2 (PHD finger protein 2): involved in, IDA PMID:21532585; ISS; IEA
- PRMT3 (protein arginine methyltransferase 3): involved in, IMP (has input RNAcentral:URS000075A546_9606) PMID:31378783
- RBBP5 (RB binding protein 5, histone lysine methyltransferase complex subunit): involved in, IDA PMID:19556245
- RBM14 (RNA binding motif protein 14): involved in, IPI with CREBBP PMID:11443112
- SGF29 (SAGA complex associated factor 29): involved in, IMP PMID:23894581
- SIRT7 (sirtuin 7): involved in, IDA PMID:28655758
- SMARCA4 (SWI/SNF related BAF chromatin remodeling complex subunit ATPase 4): involved in, IEA; ISS (part of positive regulation of cold-induced thermogenesis) PMID:34910916
- SMARCB1 (SWI/SNF related BAF chromatin remodeling complex subunit B1): involved in, IMP PMID:22368283
- SMARCD1 (SWI/SNF related BAF chromatin remodeling complex subunit D1): involved in, IMP PMID:12917342
- SPHK2 (sphingosine kinase 2): involved in, IDA PMID:19729656
- SPI1 (Spi-1 proto-oncogene): involved in, IMP PMID:33951726; ISS (happens during pro-T cell differentiation); IEA
- TP53 (tumor protein p53): involved in, IDA PMID:16322561
- TRMT112 (tRNA methyltransferase activator subunit 11-2): involved in, IDA PMID:31061526
- USP21 (ubiquitin specific peptidase 21): involved in, ISS
- VPS72 (vacuolar protein sorting 72 homolog): involved in, IMP PMID:26974126
- WBP2 (WW domain binding protein 2): involved in, IMP (happens during cellular response to estrogen stimulus) PMID:23233354
- WDR5 (WD repeat domain 5): involved in, IDA PMID:19556245; IBA
- ZNHIT1 (zinc finger HIT-type containing 1): involved in, IEA

Complexes and other annotated entities (1):
- PHF2-ARID5B histone lysine demethylase complex: involved in, IDA PMID:21532585

Further genes annotated to more specific terms (12):
- TET1 (tet methylcytosine dioxygenase 1)
- EGR1 (early growth response 1)
- TET2 (tet methylcytosine dioxygenase 2)
- TET3 (tet methylcytosine dioxygenase 3)
- APOBEC3A (apolipoprotein B mRNA editing enzyme catalytic subunit 3A)
- AICDA (activation induced cytidine deaminase)
- APOBEC1 (apolipoprotein B mRNA editing enzyme catalytic subunit 1)
- APOBEC3C (apolipoprotein B mRNA editing enzyme catalytic subunit 3C)
- APOBEC3F (apolipoprotein B mRNA editing enzyme catalytic subunit 3F)
- APOBEC2 (apolipoprotein B mRNA editing enzyme catalytic subunit 2)
- OGG1 (8-oxoguanine DNA glycosylase)
- APEX1 (apurinic/apyrimidinic endodeoxyribonuclease 1)

Identifier: GO:0045815
Synonyms: chromatin-mediated maintenance of transcription; epigenetic maintenance of chromatin in transcription-competent conformation; maintenance of chromatin in transcription-competent conformation; transciptional initiation-coupled chromatin remodeling; transcription initiation coupled chromatin remodeling; transcription initiation coupled chromatin remodelling
Parent terms: is a positive regulation of gene expression, epigenetic; part of transcription initiation at RNA polymerase II promoter
Child terms with annotated genes: positive regulation of gene expression via chromosomal CpG island demethylation (12)
